Organism: Homo sapiens
Source: Harmonizome dataset DisGeNET Gene-Disease Associations
Set type: disease
Association: gene-disease associations curated from genetic association studies
Measurement: genetic association by data aggregation from genome-wide association and other genetic association studies

Genes (96):
ALG3, AMER1, AMMECR1, ARID1A, ATP6V1B2, B3GALNT2, B3GNT1, B4GALT7, BCOR, BGN, BIN1, BMP4, CDC45, CDC6, CDH11, CDT1, COL4A1, CRPPA, DAG1, DDX3X, DDX59, DHCR24, EDN1, EIF4A3, EYA1,
FGF14, FGFR2, FKRP, FKTN, FTO, GLI3, GMNN, GNAI3, GRHL3, HAAO, HYAL1, HYLS1, IRF6, KAT6B, KCNH1, KIF7, LARGE1, NSD1, ORC1, ORC4, ORC6, PGAP2, PGAP3, PGM1, PHGDH,
PIEZO2, PIGL, PIGO, PIGV, PIGW, PIGY, PLCB4, POMGNT1, POMGNT2, POMK, POMT1, POMT2, PSAT1, PTDSS1, RECQL4, RPL5, RXYLT1, RYR1, SELENOI, SETD5, SHH, SIX1, SIX3, SKIC3, SLC39A13,
SMAD3, SMAD4, SMCHD1, SMS, SON, SPECC1L, SPEG, SRCAP, STAC3, TBCE, TBCK, TBX1, TBX22, TCTN3, TGFBR1, TGFBR2, TMEM231, TP63, TTN, TXNL4A, UBB

Gene list: Bifid Uvula
Uvula separated into two parts most easily seen at the tip. (Human Phenotype Ontology, HP_0000193)
Link: https://www.disgenet.org/browser/0/1/0/C4551488
